Fam159b
Mus musculus, miEAA, miRTarBase mature

microRNAs (4):
- mmu-miR-3065-5p
- mmu-miR-669a-3-3p
- mmu-miR-669a-3p
- mmu-miR-669o-3p
